# TG(20:3n6/14:1(9Z)/18:4(6Z,9Z,12Z,15Z))

Organism: Homo sapiens
Source: Harmonizome dataset HMDB Metabolites of Enzymes
Set type: metabolite
Association: protein-metabolite associations by manual literature curation
Measurement: association by literature curation

Genes (34):
MOGAT2 MTTP MOGAT3 APOE APOB APOC3 CEL LIPF CPT2 PNLIP P4HB CPT1B PNLIPRP2 APOA5 PNPLA4 LIPA DGAT2 APOA1 CETP DGAT1 PNPLA3 MOGAT1 PLB1 PNLIPRP1 APOA4
CPT1A LIPE CD36 LIPC LIPG MGLL SLC27A1 LPL CES1

Link: http://www.hmdb.ca/metabolites/HMDB53743
